Organism: Homo sapiens
Source: DSigDB
Evidence: text mining of abstracts

Genes named with it (48):
- ACKR5 (atypical chemokine receptor 5): PMID 20394810, 21930959, 22066571, 23968387, 22073274, 21252304
- ALB (albumin): PMID 21328942, 23293970, 21178445, 23917748, 20017592, 22583557
- ARCN1 (archain 1 coat protein complex I subunit delta): PMID 19854743, 22370983, 23039312, 21439804, 23078274, 21271508
- ATP8A2 (ATPase phospholipid transporting 8A2): PMID 20668710, 21245568, 21873294, 23688188, 23614745, 20701290
- AURKB (aurora kinase B): PMID 22682306, 20345603, 23703845, 22685306, 22685306, 21355040
- CFB (complement factor B): PMID 20133031, 24650529, 24321873, 23323400, 24501069, 20681426
- CSF3 (colony stimulating factor 3): PMID 22474022, 24381131, 24381131, 23755285, 24823369
- CXCR1 (C-X-C motif chemokine receptor 1): PMID 23347186, 24452908, 24549406, 23665308, 21426372, 21426372
- CYCS (cytochrome c, somatic): PMID 21384894, 23749126, 21717168, 24781903, 23988432
- DECR1 (2,4-dienoyl-CoA reductase 1): PMID 24987489, 21940034, 23831949, 21421406, 22978704, 23851193
- ELOVL6 (ELOVL fatty acid elongase 6): PMID 19625117, 21733606, 22937651, 23977345, 19796856, 21971584
- GPX1 (glutathione peroxidase 1): PMID 23172693, 22740111, 21329468, 21111587, 21920551, 21358255
- HEBP1 (heme binding protein 1): PMID 23023879, 23766849, 22583557, 20219673, 24040961, 21752292
- HMOX1 (heme oxygenase 1): PMID 22583557, 23019345, 24936837, 21355040, 21752292, 23492811
- HSD17B4 (hydroxysteroid 17-beta dehydrogenase 4): PMID 22629621, 23764583, 24422428, 22534122, 22990947, 23675656
- ICAM1 (intercellular adhesion molecule 1): PMID 20653951, 22237295, 22237295, 21822180, 24385016, 24385016
- IGHV3-16 (immunoglobulin heavy variable 3-16 (non-functional)): PMID 21216881, 21216881, 20085630, 23379631, 21621609, 21621609
- IL10 (interleukin 10): PMID 21947659, 19809794, 20826374, 20826374, 21920551, 20186304
- IL13 (interleukin 13): PMID 21875539, 22016586, 22569402, 22745642, 24255809, 24159545
- IL27 (interleukin 27): PMID 22474022, 24381131, 24381131, 23755285, 23505509, 23505509
- IL4 (interleukin 4): PMID 23241529, 24064130, 24064130, 23888800, 21534884
- IL6 (interleukin 6): PMID 23761957, 24594710, 21131396, 20088738, 24024363, 23182954
- INS (insulin): PMID 20716292, 23421486, 24089274, 24169565, 22732554, 20465785
- IRF6 (interferon regulatory factor 6): PMID 21132467, 21131396, 23185204, 21037098, 23002100, 22475739
- ISYNA1 (inositol-3-phosphate synthase 1): PMID 21940034, 22055874, 22055874, 21358255, 22878412, 23968387
- KCNJ3 (potassium inwardly rectifying channel subfamily J member 3): PMID 22197265, 19959289, 19815338, 24191486, 20980101, 20443592
- LDHA (lactate dehydrogenase A): PMID 21457452, 23761957, 23658925, 23182954, 23220445, 21534884
- LEP (leptin): PMID 22619942, 20299617, 23421486, 23968387, 23220445, 24103449
- MPO (myeloperoxidase): PMID 21432716, 21099050, 20044881, 22090443, 19643947, 21234269
- MS2 (Multiple sclerosis, susceptibility to, 2): PMID 23708574, 23863422, 23388813, 21288550, 23062789
- NELFCD (negative elongation factor complex member C/D): PMID 22306555, 20511350, 24064130, 21252304, 24641287
- NR4A3 (nuclear receptor subfamily 4 group A member 3): PMID 21090297, 23530364, 24862471, 24364994, 22326316, 20729575
- OPTN (optineurin): PMID 24594710, 21131396, 22096575, 22732313, 19643947, 21514398
- PAH (phenylalanine hydroxylase): PMID 20055402, 21752537, 23591205, 21175206, 24077263, 20973527
- PARN (poly(A)-specific ribonuclease): PMID 20586447, 24801895, 24995705, 23713126, 20572366
- PLXNA3 (plexin A3): PMID 21608492, 24140459, 23018970, 20619432, 24079521, 20724286
- PNPLA3 (patatin like domain 3, 1-acylglycerol-3-phosphate O-acyltransferase): PMID 23421486, 22474022, 23968387, 23220445, 24381131, 23755285
- PPT1 (palmitoyl-protein thioesterase 1): PMID 22072445, 21489102, 20118220, 21075861, 21056958, 21271508
- ROS1 (ROS proto-oncogene 1, receptor tyrosine kinase): PMID 21432055, 20656389, 21873294, 23936843, 20443193, 21170714
- SERPINA1 (serpin family A member 1): PMID 20519748, 23379631, 23639307, 23357926, 21138591, 22732554
- SLC7A1 (solute carrier family 7 member 1): PMID 23760537, 21258872, 24238740, 23293970, 22285914, 23533669
- SMC3 (structural maintenance of chromosomes 3): PMID 21245568, 20390862, 20659754, 21714629, 23109569, 23029926
- SNRPB (small nuclear ribonucleoprotein polypeptides B and B1): PMID 21305890, 22279910, 24798900, 22136062, 23498721, 22369847
- SOD1 (superoxide dismutase 1): PMID 21432716, 22915786, 24157719, 23533669, 23182954, 20825039
- TLR4 (toll like receptor 4): PMID 20716292, 21682740, 21682740, 20007931, 20007931, 21037098
- TMED1 (transmembrane p24 trafficking protein 1): PMID 20345603, 21287208, 24560666, 23703845, 20128877, 19941046
- TNF (tumor necrosis factor): PMID 21947659, 20088738, 20088738, 19809794, 24045117, 24024363
- TRAPPC9 (trafficking protein particle complex subunit 9): PMID 21776200, 20335026, 22796531, 20590110, 19778178, 24483287

Compound: OZONE
